Organism: Mus musculus
Source: TFLink, small- and large-scale evidence (part 2 of 3)

Targets, continued:
Gpr141, Gpr141b, Gpr15, Gpr150, Gpr153, Gpr155, Gpr15lg, Gpr161, Gpr171, Gpr174, Gpr176, Gpr19, Gpr21, Gpr22, Gpr26, Gpr35, Gpr37, Gpr4, Gpr55, Gpr6, Gpr63, Gpr84, Gpr85, Gprasp2, Gprc6a,
Gps2, Gpsm1, Gpt2, Gpx3, Gpx5, Gramd1a, Gramd1b, Gramd1c, Gramd4, Grap2, Grb10, Grb14, Grb2, Greb1, Greb1l, Grem2, Grhl1, Grhl2, Grhl3, Grhpr, Gria3, Grid1, Grid2, Grid2ip, Grik2,
Grin2b, Grin2d, Grip1, Grip2, Grk1, Grk3, Grm1, Grm3, Grm5, Grm7, Gsap, Gsdmc, Gsdme, Gsg1, Gsg1l2, Gspt1, Gsr, Gss, Gsta2, Gstm1, Gstm5, Gstt3, Gtf2f2, Gtf2h1, Gtf2h5,
Gtf2i, Gtf2ird1, Gtf2ird2, Gtf3c2, Gtf3c4, Gtf3c5, Gtf3c6, Gtpbp10, Gtpbp2, Gtpbp8, Gtse1, Gtsf1, Gtsf1l, Guca2a, Gucy1a1, Gucy2c, Gucy2d, Gucy2g, Guf1, Guk1, Gusb, Gxylt1, Gyg1, Gys1, Gys2,
Gzmc, H13, H1f4, H1f5, H1f9, H2-Aa, H2-D1, H2-Eb2, H2-K1, H2-M10.3, H2-M10.4, H2-M2, H2-M3, H2-Oa, H2-Q1, H2-Q10, H2-Q2, H2-Q6, H2-Q7, H2-T23, H2-T27, H2ab1, H2ac11, H2ac13, H2ac22,
H2ac23, H2ac4, H2ac6, H2ac7, H2ac8, H2bc22, H2bc4, H2bc7, H2bl1, H3c1, H4c1, H6pd, Hacd1, Hacd2, Hacd3, Hace1, Hadha, Hadhb, Hagh, Hal, Hao1, Hao2, Hap1, Hapln1, Harbi1,
Hars2, Has3, Hat1, Haus3, Havcr1, Hax1, Hba-x, Hbb-bh1, Hbb-bs, Hbb-y, Hbegf, Hbp1, Hbs1l, Hc, Hcls1, Hcrtr1, Hcrtr2, Hdac1, Hdac10, Hdac4, Hdac5, Hdac7, Hdac9, Hdc, Hddc3,
Hdhd2, Heatr5a, Heatr5b, Heatr6, Heca, Hectd4, Hecw2, Heg1, Helb, Helq, Hemgn, Hemk1, Hemk2, Herc1, Herc3, Herc4, Herc6, Hes1, Hes3, Hes7, Hesx1, Hexa, Hexd, Hexim2, Heyl,
Hfe, Hfm1, Hgf, Hgh1, Hgsnat, Hhat, Hhip, Hhla1, Hibch, Hid1, Hif1a, Hif3a, Higd1b, Higd1c, Hikeshi, Hilpda, Hip1, Hip1r, Hipk1, Hipk2, Hipk3, Hipk4, Hira, Hirip3, Hist1h2ap,
Hivep3, Hjv, Hk1, Hk2, Hkdc1, Hlf, Hltf, Hmbs, Hmcn1, Hmcn2, Hmg20b, Hmga1, Hmgcr, Hmgn1, Hmgxb3, Hmgxb4, Hmx2, Hnf1a, Hnf4a, Hnrnpa1, Hnrnpa2b1, Hnrnpa3, Hnrnpc, Hnrnpd, Hnrnph1,
Hnrnph3, Hnrnpk, Hnrnpl, Hnrnpll, Hnrnpm, Hnrnpr, Hoga1, Homer1, Homer3, Homez, Hook1, Hoxa11, Hoxa3, Hoxa4, Hoxa5, Hoxa7, Hoxb2, Hoxc11, Hoxc12, Hoxc5, Hoxc8, Hp, Hpd, Hpdl, Hpgds,
Hpn, Hps1, Hps3, Hps4, Hps5, Hpse2, Hpx, Hras, Hrh1, Hrnr, Hs3st1, Hs6st1, Hscb, Hsd11b1, Hsd17b14, Hsd17b4, Hsd3b2, Hsd3b3, Hsd3b4, Hsd3b7, Hsdl2, Hsh2d, Hsp90ab1, Hsp90b1, Hspa14,
Hspa1b, Hspa9, Hspb1, Hspb2, Hspb3, Hspb8, Hspd1, Htr2b, Htr3b, Htra1, Hyal1, Hyal2, Hyal5, Hycc2, Hydin, Hypk, Iah1, Iapp, Iars1, Iars2, Ibtk, Ica1, Ica1l, Icam2, Ice2,
Icmt, Idh2, Idh3a, Idh3b, Idh3g, Idi1, Ido2, Ier3ip1, Ier5, Ifi202b, Ifi205, Ifi206, Ifi207, Ifi27, Ifi30, Ifi47, Ifih1, Ifit1bl1, Ifit3b, Ifitm10, Ifitm6, Ifitm7, Ifna11, Ifna13, Ifna2,
Ifna4, Ifna5, Ifna7, Ifnab, Ifnar2, Ifne, Ifnk, Ifrd1, Ift122, Ift140, Ift172, Ift46, Ift52, Ift54, Ift56, Ift57, Ift70a1, Ift70a2, Ift74, Ift81, Ift88, Iftap, Igf1, Igf2, Igf2bp2,
Igf2bp3, Igfbp1, Igfbp4, Ighd1-1, Ighe, Ighg1, Ighg2b, Ighg2c, Ighv1-11, Ighv1-12, Ighv1-16, Ighv1-18, Ighv1-22, Ighv1-23, Ighv1-26, Ighv1-42, Ighv1-43, Ighv1-56, Ighv1-66, Ighv1-69, Ighv1-9, Ighv11-2, Ighv16-1, Ighv2-4, Ighv2-9-1,
Ighv3-3, Ighv4-1, Ighv5-12, Ighv5-12-4, Ighv5-2, Ighv5-4, Ighv5-6, Ighv5-8, Ighv5-9, Ighv6-5, Ighv6-7, Ighv7-4, Ighv8-4, Ighv8-5, Ighv8-6, Ighv9-4, Igkv1-110, Igkv1-122, Igkv10-95, Igkv11-125, Igkv12-46, Igkv12-98, Igkv14-100, Igkv14-111, Igkv14-130,
Igkv15-103, Igkv16-104, Igkv2-112, Igkv3-4, Igkv4-51, Igkv4-54, Igkv4-58, Igkv4-74, Igkv4-78, Igkv4-80, Igkv4-86, Igkv5-45, Igkv5-48, Igkv6-25, Igkv6-29, Igkv6-32, Igkv8-21, Iglc1, Iglc3, Iglj4, Igsf1, Igsf23, Igsf3, Igsf5, Igsf8,
Iho1, Iigp1c, Ikbkb, Ikbke, Ikzf2, Ikzf3, Ikzf4, Il10, Il11ra1, Il12a, Il12rb2, Il15ra, Il16, Il17a, Il17b, Il17d, Il17ra, Il18rap, Il19, Il1b, Il1f9, Il1r2, Il1rap, Il1rl1, Il20rb,
Il21, Il22ra2, Il25, Il27, Il31ra, Il33, Il34, Il36a, Il36rn, Il4i1, Il5, Il6ra, Il6st, Ilf2, Ilf3, Ilk, Ilrun, Impa1, Impdh1, Impdh2, Impg2, Ina, Inava, Ing4, Inhba,
Inhca, Ino80, Ino80c, Ino80d, Ino80e, Inpp1, Inpp4b, Inpp5e, Inpp5f, Inpp5j, Inpp5k, Inppl1, Insc, Insig2, Insl6, Insrr, Ints1, Ints14, Ints2, Ints3, Ints4, Ints5, Ints7, Ints8, Ip6k1,
Ip6k2, Ipcef1, Ipo11, Ipo4, Ipo7, Ipo8, Ipo9, Ipp, Ippk, Iqcb1, Iqce, Iqch, Iqcj, Iqck, Iqcm, Iqgap3, Iqschfp, Irag1, Irag2, Irak1bp1, Irak2, Irak4, Irf2bp2, Irf2bpl, Irf3,
Irf5, Irf6, Irf8, Irs1, Isca2, Isl1, Isl2, Isoc1, Isx, Itga10, Itga2b, Itga3, Itga5, Itga6, Itga7, Itga8, Itgax, Itgb1bp1, Itgb5, Itgb8, Itih2, Itih3, Itln1, Itm2b, Itm2c,
Itpk1, Itpka, Itpkb, Itpr2, Itprid1, Itprid2, Itprip, Itpripl1, Itsn1, Itsn2, Ivd, Iws1, Iyd, Izumo1, Izumo4, Jade1, Jagn1, Jakmip1, Jarid2, Jchain, Jkamp, Jmjd1c, Jmjd8, Josd2, Jph4,
Junb, Jup, Kalrn, Kank1, Kank3, Kansl1l, Kansl2, Kansl3, Kat14, Kat2b, Kat6b, Kat7, Katnal2, Katnip, Kazn, Kbtbd11, Kbtbd12, Kbtbd7, Kcmf1, Kcna10, Kcna2, Kcna6, Kcnab1, Kcnab2, Kcnab3,
Kcnc1, Kcnd1, Kcne1, Kcne3, Kcne4, Kcnf1, Kcng1, Kcnip4, Kcnj1, Kcnj13, Kcnj14, Kcnj15, Kcnj16, Kcnj6, Kcnj9, Kcnk13, Kcnk2, Kcnma1, Kcnmb3, Kcnmb4, Kcnq1, Kcnq2, Kcnq5, Kcnt1, Kctd10,
Kctd11, Kctd13, Kctd15, Kctd18, Kctd5, Kdm1a, Kdm1b, Kdm2b, Kdm3b, Kdm4b, Kdm4c, Kdm5a, Kdm6b, Kera, Khdc1a, Khdc4, Khdrbs1, Khdrbs2, Khnyn, Kiaa0100, Kiaa1522, Kif12, Kif14, Kif16b, Kif18a,
Kif19a, Kif19b, Kif1a, Kif1b, Kif20a, Kif23, Kif24, Kif26a, Kif28, Kif2a, Kif3c, Kif5b, Kif5c, Kif6, Kif7, Kifbp, Kifc1, Kir3dl2, Kirrel2, Kiss1, Kit, Kiz, Klc1, Klc2, Klc3,
Klf17, Klf3, Klf4, Klf7, Klhdc1, Klhdc10, Klhdc8b, Klhdc9, Klhl1, Klhl13, Klhl18, Klhl20, Klhl22, Klhl23, Klhl3, Klhl30, Klhl31, Klhl35, Klhl5, Klhl8, Klhl9, Klk10, Klk11, Klk12, Klk1b1,
Klk1b21, Klk1b26, Klk1b5, Klk6, Klkb1, Klra1, Klrc1, Klrd1, Klrg2, Klrh1, Klri1, Klrk1, Kmo, Kmt2a, Kmt2b, Kmt2d, Kmt2e, Kmt5a, Kmt5b, Kncn, Kng1, Kng2, Knl1, Knop1, Knstrn,
Kplce, Kpna1, Kpna2, Kpna3, Kpna6, Kpna7, Kpnb1, Kptn, Krabd3, Kras, Krit1, Krt2, Krt24, Krt27, Krt28, Krt31, Krt6a, Krt73, Krt78, Krt86, Krt9, Krtap1-3, Krtap1-4, Krtap10-25, Krtap10-33,
Krtap12-1, Krtap12-22, Krtap12-23, Krtap13, Krtap13-20, Krtap13-21, Krtap19-3, Krtap19-4, Krtap19-9b, Krtap20-21, Krtap20-23, Krtap22-2, Krtap26-1, Krtap27-1, Krtap28-13, Krtap4-22, Krtap4-25, Krtap4-6, Krtap6-2, Krtap6-3, Krtap6-6, Krtap9-20, Krtap9-21, Krtap9-5, Krtdap,
Ktn1, Kyat3, Kynu, L3mbtl2, Lag3, Lama4, Lama5, Lamb1, Lamc1, Lamc2, Lamc3, Lamp1, Lamp5, Lamtor1, Lamtor2, Lamtor4, Lao1, Lap3, Laptm4a, Laptm5, Large1, Large2, Larp1b, Larp6, Larp7,
Larp7-ps, Lasp1, Lats2, Lbh, Lbhd2, Lbx2, Lca5, Lca5l, Lcat, Lce1b, Lce1j, Lce3a, Lce3f, Lcmt2, Lcn3, Lcn6, Lcn9, Lcor, Lcp1, Lcp2, Lct, Lctl, Ldb1, Ldha, Ldhb,
Ldlr, Lef1, Lefty2, Lelp1, Lemd1, Leo1, Lep, Lepr, Leprot, Leprotl1, Letm1, Lgals12, Lgals2, Lgals3, Lgals3bp, Lgals4, Lgals7, Lgals8, Lgals9, Lgi1, Lgi4, Lgmn, Lgr5, Lhfpl2, Lhfpl3,
Lhfpl7, Lhx1, Lhx2, Lhx3, Lhx6, Lig3, Lilrb4a, Lilrb4b, Lima1, Limch1, Limd2, Limk2, Lims1, Lims2, Lin54, Lin7b, Lin9, Lingo2, Lins1, Lipg, Lipm, Lipo1, Lipo4, Lipt1, Lix1l,
Llgl2, Llph, Lman1, Lman2l, Lmbr1, Lmbr1l, Lmln, Lmna, Lmntd1, Lmntd2, Lmo2, Lmo3, Lmo4, Lmtk3, Lnpk, Lnx1, Lonp2, Lonrf2, Loxhd1, Loxl3, Lpcat1, Lpcat2, Lpcat3, Lpcat4, Lpin2,
Lpin3, Lpo, Lpxn, Lrch2, Lrch3, Lrfn1, Lrfn5, Lrguk, Lrif1, Lrig2, Lrit2, Lrit3, Lrmda, Lrp1, Lrp10, Lrp1b, Lrp2, Lrp3, Lrp5, Lrp6, Lrp8, Lrpprc, Lrr1, Lrrc1, Lrrc14b,
Lrrc15, Lrrc18, Lrrc2, Lrrc27, Lrrc28, Lrrc3, Lrrc37, Lrrc37a, Lrrc38, Lrrc39, Lrrc3b, Lrrc40, Lrrc49, Lrrc4c, Lrrc52, Lrrc58, Lrrc72, Lrrc74b, Lrrc8c, Lrrc8d, Lrrc9, Lrrcc1, Lrrfip1, Lrrfip2, Lrriq1,
Lrriq3, Lrriq4, Lrrk1, Lrrk2, Lrrn3, Lrrn4, Lrrn4cl, Lrrtm2, Lrrtm3, Lrtm1, Lrtm2, Lsg1, Lsm14a, Lsm2, Lsm5, Lss, Ltbp1, Ltbp2, Ltbp4, Ltf, Ltk, LTO1, Luc7l2, Luc7l3, Lurap1l,
Luzp1, Luzp4, Lxn, Ly6d, Ly6f, Ly6g, Ly6g2, Ly6g5c, Ly6l, Ly86, Lyar, Lyl1, Lypd1, Lypd6, Lypd6b, Lypd8l, Lyrm4, Lyrm7, Lysmd1, Lyzl6, Lztr1, Lzts1, M1ap, M6pr, Mab21l2,
Mab21l3, Macf1, Macrod2, Macroh2a1, Mad2l1, Mad2l2, Madd, Maea, Magea10, Magea13, Magea3, Magea8, Magea9, Maged1, Magel2, Magi2, Magoh, Magohb, Mak, Mal2, Mamdc2, Maml2, Mamstr, Man1b1, Man2a1,
Man2a2, Man2c1, Manba, Maoa, Map1a, Map1lc3a, Map2, Map2k1, Map2k3, Map2k4, Map2k5, Map2k6, Map2k7, Map3k1, Map3k13, Map3k14, Map3k2, Map3k20, Map3k3, Map3k5, Map3k7, Map3k8, Map4, Map4k1, Map4k2,
Map4k3, Map4k4, Map4k5, Map6d1, Mapda, Mapk1, Mapk13, Mapk15, Mapk3, Mapk4, Mapk8, Mapk8ip2, Mapk8ip3, Mapkap1, Mapkapk3, Mapkapk5, Mapre2, Mapre3, Marchf1, Marchf10, Marchf7, Marchf8, Marchf9, Marco, Marf1,
Mark2, Mars2, Marveld3, Mas1, Maskbp3, Mast1, Mast2, Mat2b, Matk, Matn4, Matr3, Max, Mb, Mbd2, Mbd3, Mbd3l2, Mbd4, Mbd5, Mbd6, Mbnl1, Mbnl3, Mboat7, Mbp, Mbtd1, Mc3r,
Mcat, Mccc1, Mcf2l, Mcfd2, Mcidas, Mcm10, Mcm3ap, Mcm6, Mcm7, Mcm8, Mcm9, Mcmbp, Mcoln1, Mcoln2, Mcoln3, Mcph1, Mcpt1, Mcpt8, Mctp1, Mcts1, Mdfi, Mdfic, Mdga1, Mdga2, Mdh1,
Mdh2, Mdm2, Mdm4, Mdn1, Me1, Me3, Meaf6, Mecom, Mecr, Med1, Med11, Med12l, Med13, Med13l, Med24, Med28, Med31, Med4, Med6, Med7, Med8, Mef2a, Mef2c, Mef2d, Megf9,
Mei1, Meig1, Meis1, Meis2, Meis3, Mep1a, Mertk, Mest, Metap1, Metap2, Metrnl, Mettl13, Mettl16, Mettl17, Mettl21a, Mettl21e, Mettl22, Mettl25, Mettl25b, Mettl3, Mfap1a, Mfap1b, Mfap2, Mfap3, Mfap3l,
Mfap5, Mff, Mfge8, Mfhas1, Mfn2, Mfng, Mfrp, Mfsd1, Mfsd11, Mfsd12, Mfsd6, Mfsd6l, Mga, Mgam, Mgarp, Mgat1, Mgat4a, Mgat4c, Mgat4d, Mgll, Mgst1, Mia, Mia2, Mib2, Mical1,
Mical2, Micos10, Micu1, Mid1, Mideas, Mier1, Mier2, Mier3, Miga1, Miip, Mill1, Mill2, Milr1, Mindy2, Mindy3, Mindy4b-ps, Mink1, Minpp1, Mios, Mipol1, Mis18bp1, Misfa, Mitf, Mix23, Mixl1,
Mki67, Mkks, Mkln1, Mknk1, Mks1, Mkx, Mlh1, Mlip, Mlkl, Mllt1, Mllt10, Mlxip, Mlxipl, Mlycd, Mmaa, Mmachc, Mmadhc, Mme, Mmel1, Mmp14, Mmp17, Mmp1a, Mmp20, Mmp21, Mmp9,
Mms19, Mms22l, Mndal, Mnmip1, Mob3a, Mob3c, Mob4, Mocs2, Morc2a, Morc2b, Morc4, Morf4l1, Morn3, Mosmo, Mov10l1, Mpdz, Mphosph8, Mphosph9, Mpi, Mpnd, Mpo, Mpp3, Mpp4, Mpped1, Mpped2,
Mprip, Mptx2, Mpv17, Mpv17l, Mpz, Mpzl1, Mpzl3, Mras, Mrc2, Mre11a, Mreg, Mrfap1, Mrgpra6, Mrgpra9, Mrgprb3, Mri1, Mrm1, Mrm2, Mrnip, Mro, Mroh1, Mroh2b, Mroh3, Mroh5, Mroh6,
Mroh8, Mroh9, Mrpl13, Mrpl21, Mrpl23, Mrpl27, Mrpl28, Mrpl3, Mrpl37, Mrpl38, Mrpl39, Mrpl42, Mrpl43, Mrpl45, Mrpl48, Mrpl49, Mrpl58, Mrps10, Mrps18a, Mrps18c, Mrps25, Mrps30, Mrps33, Mrps34, Mrps5,
Mrps9, Mrrf, Mrtfb, Ms4a10, Ms4a14, Ms4a15, Ms4a18, Ms4a19, Ms4a2, Ms4a3, Ms4a4a, Ms4a4b, Ms4a5, Ms4a8a, Msantd1, Msantd3, Msantd5f6, Msc, Msh2, Msh3, Msh4, Msh5, Msi2, Mslnl, Msmb,
Msmo1, Msra, Msrb1, Mst1r, Msto1, Msx1, Mt-Cyb, Mt4, Mtap, Mtarc2, Mtch2, Mtcl1, Mtco1, Mtco2, Mterf1a, Mterf1b, Mterf2, Mterf3, Mterf4, Mtf2, Mtfr1l, Mtg1, Mtg2, Mthfd1l, Mthfd2,
Mthfr, Mthfsl, Mtif2, Mtm1, Mtmr10, Mtmr11, Mtmr12, Mtmr2, Mtmr3, Mtmr7, Mtnd1, Mtnd2, Mtnd4, Mtnd4l, Mtnd5, Mtnd6, Mtnr1b, Mtrex, Mtrf1, Mtrf1l, Mtss2, Mtx2, Muc15, Muc2, Muc21,
Mucl2, Mug1, Mul1, Mup5, Mup6, Mus81, Mvb12b, Mvk, Mx2, Mxd3, Mxd4, Mxi1, Mxra8, Mybl2, Mybpc3, Mycbp, Mycbp2, Mycbpap, Mycl, Myd88, Myef2, Myf6, Myh13, Myh14, Myh2,
Myh4, Myh6, Myh8, Myh9, Myl1, Myl2, Myl4, Mylk, Mylk3, Mylk4, Mynn, Myo10, Myo15a, Myo15b, Myo18a, Myo18b, Myo19, Myo1a, Myo1b, Myo1f, Myo1g, Myo1h, Myo3a, Myo3b, Myo5a,
Myo5b, Myo6, Myo7a, Myo9a, Myocd, Myog, Myom1, Myom2, Myom3, Myoz1, Myrip, Myt1, Myzap, Mzb1, Mzt2, N4bp2, N4bp2l2, Naa10, Naa15, Naa16, Naa25, Naa35, Naa40, Naa80, Naaa,
Naalad2, Nab1, Nabp1, Naca, Nadk2, Nadsyn1, Nae1, Naf1, Naga, Nagpa, Nags, Naip2, Nampt, Nanos1, Nanos2, Nanp, Nap1l1, Nap1l2, Nap1l3, Napa, Napepld, Napg, Napsa, Nars1, Nars2,
Nasp, Nat10, Nat8f2, Nat8f4, Nat8l, Nat9, Natd1, Nav1, Nav2, Nav3, Nbea, Nbeal1, Nbr1, Ncam1, Ncapd2, Ncaph, Ncaph2, Ncbp1, Nckap5, Nckipsd, Ncmap, Ncoa2, Ncoa5, Ncoa6, Ncor2,
Ncr1, Ncs1, Ndc1, Ndc80, Nde1, Ndel1, Ndfip2, Ndrg1, Ndrg3, Ndrg4, Ndst2, Ndst3, Ndufa5, Ndufa6, Ndufab1, Ndufaf1, Ndufaf7, Ndufb10, Ndufb4, Ndufb7, Ndufb9, Ndufc1, Ndufs1, Ndufs2, Ndufs3,
Ndufs4, Ndufs7, Ndufv1, Neb, Nebl, Necab2, Necap2, Nectin3, Nedd1, Nedd9, Nefm, Neil3, Nek1, Nek10, Nek2, Nek3, Nek8, Nek9, Nelfa, Nelfe, Nemp2, Nenf, Net1, Neto2, Neurod6,
Neurog1, Neurog3, Nexn, Nf2, Nfasc, Nfat5, Nfatc3, Nfe2l1, Nfia, Nfic, Nfkb1, Nfkbia, Nfrkb, Nfs1, Nfx1, Nfxl1, Nfya, Nfyc, Ngly1, Ngp, Nhlrc2, Nhlrc3, Nhsl1, Nhsl2, Niban1,
Niban2, Nif3l1, Ninj1, Ninj2, Ninl, Nipa1, Nipal4, Nipsnap3a, Nipsnap3b, Nisch, Nit1, Nkain2, Nkain4, Nkap, Nkiras2, Nktr, Nkx1-2, Nkx2-1, Nkx2-9, Nkx3-2, Nkx6-2, Nkx6-3, Nle1, Nlrc3, Nlrc4,
Nlrc5, Nlrp14, Nlrp1a, Nlrp1b, Nlrp2, Nlrp3, Nlrp4a, Nlrp4e, Nlrp6, Nlrp9a, Nlrp9b, Nmbr, Nme7, Nme8, Nmi, Nmnat2, Nmur1, Nnat, Noa1, Nob1, Nobox, Nol10, Nol12, Nol4, Nol9,
Nom1, Nomo1, Nop53, Nop56, Nop58, Nos1, Nos1ap, Nostrin, Notch4, Notum, Nox4, Npas1, Npas2, Npat, Npc1, Npdc1, Npepps, Nphp1, Nphp3, Nphp4, Nphs1, Npm1, Npr2, Nprl3, Nptn,
Nptxr, Npy, Npy1r, Npy4r, Npy6r, Nqo1, Nr1d1, Nr1h2, Nr1h3, Nr1h5, Nr1i2, Nr2c2ap, Nr2e3, Nr2f1, Nr3c2, Nr4a2, Nr5a1, Nrap, Nras, Nrbf2, Nrbp1, Nrdc, Nrf1, Nrg4, Nrip1,
Nrn1, Nrsn1, Nrxn1, Nrxn3, Nsf, Nsfl1c, Nsg1, Nsl1, Nsmaf, Nsmce4a, Nsrp1, Nsun2, Nsun4, Nsun6, Nsun7, Nt5c, Nt5dc1, Nt5e, Ntan1, Ntm, Ntmt1, Ntmt2, Ntng1, Ntpcr, Nts,
Ntsr2, Nuak2, Nubp1, Nucks1, Nucleolin, Nudcd3, Nudt1, Nudt12, Nudt16l2, Nudt17, Nudt18, Nudt19, Nudt2, Nudt4, Nuggc, Numb, Numbl, Nup153, Nup160, Nup205, Nup210, Nup214, Nup35, Nup42, Nup50,
Nup85, Nup88, Nupr1, Nus1, Nutf2, Nvl, Nwd1, Nwd2, Nxf1, Nxpe2, Nxpe5, Nxph2, Nxph3, Nxt1, Oas1a, Oas1f, Oas2, Oas3, Oasl1, Oasl2, Oat, Oaz2, Obi1, Obox3, Obox8,
Obsl1, Oc90, Oca2, Odad1, Odad4, Odam, Odaph, Odf2, Odf2l, Ogdh, Ogfod1, Ogfod3, Ogfrl1, Ogg1, Olah, Olfm2, Olfm3, Olfr13, Olfr64, Olig1, Oma1, Omt2a, Onecut1, Opa1, Oplah,
Opn1sw, Oprk1, Oprm1, Optn, Or10a3, Or10a3n, Or10aa3, Or10ag53, Or10ag54, Or10ag57, Or10ak14, Or10ak7, Or10al4, Or10al6, Or10al7, Or10d1b, Or10d4, Or10d4b, Or10d4c, Or10g1, Or10g1b, Or10h28, Or10j5, Or10j7, Or10k2,
Or10n1, Or10q1, Or10q1b, Or10v5, Or11g24, Or11i1, Or11j4, Or11q2, Or12d14-ps1, Or12d16-ps1, Or12d17, Or12e10, Or12e13, Or12e14, Or12e7, Or12e8, Or12e9, Or12j3, Or12j4, Or12k7, Or13a1, Or13a18, Or13a19, Or13a20, Or13a25,
Or13a27, Or13a28, Or13c3, Or13c7b, Or13c9, Or13d1, Or13f5, Or13g1, Or13l2, Or13p5, Or14a259, Or14c41, Or14c46, Or14j6, Or14j7, Or14j9, Or1ad6, Or1ak2, Or1e1, Or1e16, Or1e1f, Or1e21, Or1e22, Or1f12, Or1i2,
Or1j12, Or1j14, Or1j15, Or1j16, Or1j19, Or1j20, Or1j21, Or1j4, Or1o11, Or1p1, Or1p1c, Or1s2, Or1x2, Or2a14, Or2a51, Or2ad1, Or2ag12, Or2ag17, Or2ag18, Or2ag19, Or2ah1, Or2at1, Or2at4, Or2av9, Or2b6,
Or2d2, Or2d3, Or2d3b, Or2f1b, Or2h1, Or2h15, Or2h1b, Or2l13, Or2n1b, Or2n1c, Or2n1d, Or2n1e, Or2o1, Or2p2, Or2t1, Or2t26, Or2w25, Or2y1, Or2y11, Or2y14, Or2y15, Or2y16, Or2y17, Or2y1b, Or2y1f,
Or2z8, Or3a10, Or3a1c, Or3a1d, Or3a4, Or4a15, Or4a2, Or4a67, Or4a69, Or4a70, Or4a71, Or4a73, Or4a74, Or4a77, Or4a79, Or4a80, Or4a81, Or4b1, Or4b12, Or4c104, Or4c118, Or4c119, Or4c11b, Or4c12, Or4c125,
Or4c35, Or4c3d, Or4c58, Or4d10b, Or4d11, Or4d5, Or4e1, Or4e2, Or4f14, Or4f14b, Or4f47, Or4f52, Or4f54, Or4f59, Or4f60, Or4f61, Or4g17, Or4k15, Or4k40, Or4k52, Or4l15, Or4n4b, Or4n5, Or4p18, Or4p19,
Or4p7, Or4p8, Or4q3, Or4x6, Or51a10, Or51a25, Or51a8, Or51ab3, Or51b6b, Or51e1, Or51e2, Or51f1d, Or51g2, Or51h7, Or51k7, Or51l1, Or51q1c, Or51r1, Or51s1, Or52a20, Or52a24, Or52a33, Or52ab7, Or52b4i, Or52d1,
Or52d3, Or52e18, Or52e8b, Or52h7, Or52j3, Or52m1, Or52n2b, Or52p1, Or52p2, Or52r1c, Or52s19, Or52s1b, Or52u1, Or52z1, Or52z13, Or52z14, Or52z15, Or55b10, Or55b4, Or56a3b, Or56a42, Or56a5, Or56b1b, Or5ac15, Or5ac16,
Or5ac20, Or5ac21, Or5ac22, Or5ae2, Or5ak20, Or5ak22, Or5ak23, Or5ak24, Or5ak4, Or5al1, Or5al5, Or5an1, Or5aq7, Or5ar1, Or5b102, Or5b104, Or5b105, Or5b106, Or5b109, Or5b111, Or5b112, Or5b118, Or5b119, Or5b120, Or5b123,
Or5b124, Or5b12b, Or5b21, Or5b24, Or5b3, Or5b94, Or5b96, Or5b98, Or5be3, Or5d14, Or5d18, Or5d3, Or5d35, Or5d37, Or5d38, Or5d47, Or5g26, Or5g29, Or5h17, Or5h19, Or5h26, Or5i1, Or5j1, Or5k1, Or5k17,
Or5k1b, Or5l14, Or5m13b, Or5m3, Or5m3b, Or5m5, Or5p5, Or5p52, Or5p53, Or5p55, Or5p56, Or5p6, Or5p64, Or5p73, Or5t15, Or5t16, Or5t18, Or5t5, Or5v1, Or5v1b, Or5w1, Or5w12, Or5w18, Or5w22, Or6aa1,
Or6b1, Or6b2b, Or6b3, Or6b6, Or6b9, Or6c201, Or6c206, Or6c207, Or6c208, Or6c215, Or6c217, Or6c33, Or6c35, Or6c5, Or6c5c, Or6c66b, Or6c68, Or6c69, Or6c6b, Or6c74, Or6c76, Or6c8, Or6c88, Or6d14, Or6d15,
Or6e1, Or6n1, Or6p1, Or6s1, Or6y1, Or6z5, Or6z7, Or7a35, Or7a40, Or7d11, Or7d9, Or7e166, Or7e168, Or7e169, Or7e175, Or7g19, Or7g28, Or7g29, Or7g31, Or7h8, Or7r1, Or8a1b, Or8b1, Or8b101, Or8b12,
Or8b1b, Or8b3, Or8b37, Or8b39, Or8b4, Or8b40, Or8b41, Or8b43, Or8b46, Or8b49, Or8b53, Or8b55, Or8b8, Or8c15, Or8c16, Or8c20, Or8c9, Or8d1, Or8d1b, Or8d4, Or8g22, Or8g24, Or8g26, Or8g27, Or8g28,
Or8g2b, Or8g30, Or8g36, Or8g53, Or8g54, Or8h10, Or8h7, Or8h8, Or8j3b, Or8k17, Or8k24, Or8u10, Or8u3, Or8u8, Or8u9, Or9g19, Or9g4, Or9g8, Or9i16, Or9i2, Or9k2, Or9k7, Or9m1b, Or9s13, Or9s14,
Or9s15, Orc1, Orc2, Orc3, Orc4, Orc5, Ormdl2, Osbp2, Osbpl10, Osbpl1a, Osbpl3, Osbpl6, Osbpl7, Osbpl9, Oser1, Osgep, Osgin1, Osmr, Osr1, Osr2, Otop1, Otop2, Otp, Otub2, Otud4,
Otud7b, Oxct1, Oxgr1, Oxsm, Oxsr1, Oxt, P2rx6, P2rx7, P2ry1, P2ry10, P2ry14, P3h3, P3r3urf, P4ha2, P4ha3, P4htm, Pa2g4, Pabpc1, Pabpc1l, Pabpc4, Pabpc4l, Pacrgl, Pacsin3, Padi2, Padi4,
Paf1, Pafah1b1, Pafah2, Pag1, Paics, Paip2, Paip2b, Pak2, Pak3, Pak4, Pak6, Palb2, Palld, Palm, Pals2, Pam, Pam16, Pan3, Pank4, Paox, Papola, Papolg, Pappa, Pappa2, Papss1,
Paqr9, Pard3, Pard3b, Pard6g, Parg, Park7, Parl, Parm1, Parp3, Parp4, Parp6, Parp9, Parva, Pask, Pate1, Pate10, Pate3, Pate7, Patl1, Pax2, Pax4, Pax6, Pax8, Pax9, Paxbp1,
Paxip1, Pbp2, Pbrm1, Pbx3, Pbx4, Pcbp2, Pcbp3, Pcbp4, Pcca, Pcdh1, Pcdh15, Pcdh19, Pcdha10, Pcdha11, Pcdha4, Pcdha5, Pcdha6, Pcdha8, Pcdha9, Pcdhac2, Pcdhb11, Pcdhb13, Pcdhb15, Pcdhb20, Pcdhb22,
Pcdhb8, Pcdhga12, Pcdhga2, Pcdhga8, Pcdhgb2, Pcdhgb4, Pced1a, Pcf11, Pcgf3, Pcgf5, Pcgf6, Pcid2, Pclo, Pcmt1, Pcmtd1, Pcmtd2, Pcnp, Pcnx2, Pcnx3, Pcnx4, Pcolce, Pcsk4, Pcsk5, Pcx, Pcyox1,
Pcyox1l, Pdap1, Pdc, Pdcd2, Pdcd2l, Pdcd6, Pdcd6ip, Pdcl3, Pde10a, Pde11a, Pde1a, Pde3b, Pde4b, Pde4c, Pde4d, Pde6a, Pde6d, Pde7a, Pde8b, Pde9a, Pdf, Pdgfb, Pdgfrl, Pdia2, Pdia5,
Pdia6, Pdilt, Pdk1, Pdlim3, Pdlim4, Pdlim5, Pdpk1, Pdrg1, Pds5a, Pds5b, Pdxdc1, Pdzd11, Pdzd4, Pdzd8, Pdzk1ip1, Pdzph1, Pdzrn3, Pear1, Pebp1, Pecam1, Peds1, Peg3, Peli1, Pemt, Per1,
Perm1, Pex1, Pex13, Pex5, Pex5l, Pfas, Pfdn2, Pfkfb2, Pfkfb3, Pfkfb4, Pfkp, Pfn2, Pfn3, Pgam2, Pgam5, Pgap1, Pgap4, Pgd, Pgghg, Pglyrp1, Pglyrp3, Pgm2, Pgm2l1, Phactr1, Phactr2,
Phactr3, Phax, Phb1, Phc2, Pheta2, Phex, Phf1, Phf10, Phf12, Phf20, Phf21a, Phf21b, Phgdh, Phip, Phkb, Phkg1, Phkg2, Phlda1, Phlda3, Phldb1, Phldb2, Phlpp1, Phtf1, Phtf2, Phxr4,
Phyh, Phyhd1, Pi16, Pi4kb, Pias4, Picalm, Pick1, Pidd1, Pierce2, Piezo1, Piezo2, Pigb, Pigc, Pigf, Pigl, Pigm, Pigo, Pigq, Pigw, Pik3c2g, Pik3ca, Pik3cb, Pik3cd, Pik3ip1, Pik3r1,
Pik3r2, Pik3r4, Pik3r5, Pik3r6, Pilra, Pilrb1, Pilrb2, Pimreg, Pin1, Pip4p1, Pip5k1a, Pip5k1b, Pip5k1c, Pipox, Pir, Pithd1, Pitpnm1, Pitpnm2, Pitpnm3, Pitrm1, Pitx2, Pitx3, Piwil1, Piwil4, Pjvk,
Pkd1, Pkd1l1, Pkd2, Pkia, Pkig, Pkn1, Pkn2, Pkn3, Pknox1, Pknox2, Pkp4, Pla2g12a, Pla2g1b, Pla2g2c, Pla2g2e, Pla2g4a, Pla2g4c, Pla2g4f, Pla2g6, Plaa, Plagl1, Plagl2, Platr25, Plaur, Plb1,
Plbd2, Plcb1, Plcb2, Plcb4, Plce1, Plcg1, Plcg2, Plch1, Plcxd3, Plcz1, Pld1, Pld2, Plec, Plek, Plekha1, Plekha4, Plekha6, Plekha7, Plekha8, Plekhb2, Plekhg1, Plekhg2, Plekhg5, Plekhh1, Plekhh3,
Plekhm2, Plekhm3, Plekho1, Plgrkt, Plin2, Plk1, Plk2, Pln, Plod2, Plpbp, Plpp2, Plscr1, Plscr1l1, Plscr2, Pltp, Plxna1, Plxna3, Plxnb2, Plxnd1, Pm20d1, Pmch, Pmel, Pmf1, Pml, Pmm1,
Pmm2, Pmpcb, Pms1, Pms2, Pmvk, Pnisr, Pnliprp1, Pnma1, Pnma8a, Pno1, Pnoc, Pnp, Pnpla1, Pnpla6, Poc1a, Poc1b, Podnl1, Podxl, Podxl2, Poglut1, Pogz, Pold1, Pold3, Poldip2, Polg,
Polg2, Polm, Poln, Polq, Polr1b, Polr1e, Polr1f, Polr2b, Polr2c, Polr2f, Polr3b, Polr3c, Polr3d, Polr3k, Polrmt, Pomgnt1, Pomk, Pomp, Pomt1, Pon3, Pop4, Popdc2, Por, Postn, Pot1a,
Potefam1, Pou1f1, Pou2af1, Pou2af3, Pou2f1, Pou2f2, Pou3f2, Pou4f3, Pou6f1, Pou6f2, Ppa1, Ppa2, Ppargc1a, Ppdpf, Ppef2, Ppfia1, Ppfia3, Ppfia4, Ppfibp1, Ppid, Ppie, Ppig, Ppil2, Ppil4, Ppip5k1,
Ppm1h, Ppm1k, Ppm1l, Ppm1n, Ppp1r10, Ppp1r12b, Ppp1r12c, Ppp1r14d, Ppp1r15a, Ppp1r17, Ppp1r1a, Ppp1r1c, Ppp1r26, Ppp1r27, Ppp1r36, Ppp1r36dn, Ppp1r37, Ppp1r3e, Ppp1r3f, Ppp1r3g, Ppp2r1a, Ppp2r1b, Ppp2r2b, Ppp2r2c, Ppp2r2d

Transcription factor: Baz1b (bromodomain adjacent to zinc finger domain, 1B)
